ZNF341 (zinc finger protein 341)
Homo sapiens, ChEA3 tissue library, urinary

Content: genes co-expressed with the factor in samples of this tissue

Co-expressed genes (300):
STPG4, RPL23AP87, TANGO2, CARD14, ZNF778, RP11-515E23.1, UBOX5, SLC44A3-AS1, C20orf204, ALKBH6, MOCS3, ZBTB45, AC005154.7, SPNS1, PGA4, BEAN1, ZNRF1, BCRP2, SENP8, WASHC2EP, RP11-308D16.2, KCTD21, FAM110A, SLX4, APOBEC3F,
ADRA1A, TIRAP, HMGN2P46, RP11-291L22.9, LMNTD1, GPR37L1, HOXA1, RSU1P2, ZFP41, NANOS1, GRM5, DCST1, SLC22A20P, ZSCAN5A, LRTM3, FAM90A12, MLIP, SLC25A51, IL17RA, AC008132.13, RHBDL2, PMM2, CTD-3088G3.8, INSL6, ZC3H10,
TMEM191C, FAM182B, ACYP2, CCDC33, IQCC, PKD2L2, TMEM102, PRR19, NUTM2B, C10orf143, RP11-274B21.12, AC025335.1, FAM86C1P, ZPR1P1, ALX3, TBC1D26, LINC00680, RP1-274L7.4, RCL1, ADAMTS7P4, TPTE2P6, RFX4, FAM86DP, CTD-2116N17.1, ABCC10,
AC002429.5, RASGRF1, RP11-466F5.6, FAM74A4, SLC50A1, E2F4, CENPBD1P, KRTAP5-11, CHFR, BCAN, AC093642.5, RP11-465B22.3, ZMYND10, RP11-381O7.3, CHRNB2, DNM1P51, ZNF705A, RIOX1, RNASE10, NKAPP1, LRRC37A6P, RAET1G, LILRA5, NOL12, ZNF813,
EEF1DP1, TMEM231, SPDYE15, NUTM2D, BRD3OS, FAM86HP, C6orf47, ADAD2, RP11-680E19.1, RP11-113D6.10, RP11-726G1.1, RP11-17M15.2, FBXO24, ZNF839, FAM231D, IQANK1, RP11-69H7.2, BEND3P3, FAM86EP, TPTE2P2, IGHE, ZBTB45P1, TBC1D3B, TRIOBP, SSUH2,
CROCCP2, SLC16A6, PELI3, EXO5, ALDH3B1, CEP164P1, HCAR2, SNUPN, ZBTB32, ADAT1, LGALS9C, RP13-726E6.2, RP3-461F17.3, ZNRF2P2, GOLGA8R, POM121L9P, RPS6KB2, GTF2IP7, ZNF705EP, CATSPERZ, TMEM191A, OTOA, RP11-96L14.7, FAM153B, MC1R,
CYP2G1P, TMEM265, ZNF761, SPDYE12, IQCH, SLX1B, AGAP2, KRT42P, HSD17B13, PTPRVP, RP11-252A24.2, RPL23AP64, RP11-849H4.2, WASHC2FP, RP11-104G3.2, RP11-15H20.8, RP11-618P13.1, SCIMP, JRK, MMP25, RP11-403F21.4, LILRA2, CSNK1G1, RP11-81A22.5, SYNE4,
SMURF1, SUGT1P3, VDAC1P8, RP11-160C18.2, LMLN, TPTEP1, AMY1A, IGSF22, DGCR5, ZC3H12B, C2orf92, RGS8, C1QTNF6, UBE2Q2P1, PPP2R2D, NR2E3, RP1-283E3.4, UNC79, IFNWP19, BEND3P1, CHRM1, RNF26, AC023908.1, MKRN3, MKNK1,
EMP2, PARP4P2, SMIM31, BTNL10P, ABHD11, RP11-407P15.1, SERHL2, PKD1L3, ZNF526, RP11-10K17.3, GLUD1P3, SH3BP1, AP000304.12, CCDC192, C16orf46, LA16C-306E5.2, RP11-274B21.13, ATP6AP1L, PDPK2P, CYP4F29P, ANTXRL, RP11-123K3.4, MBLAC1, RP11-27I1.4, PDE4DIPP4,
RP11-1223D19.2, VMA12, SLC9A7, U47924.6, STRIP1, CCDC180, ZCCHC18, RP11-322E11.6, PRSS3, TSSK1B, RAB40AL, RPL23AP53, RP11-464D20.2, WHAMMP3, ZNF57, KCNK15, RELT, RP11-505K9.4, MISFA, CTB-75G16.1, PGA3, CC2D2B, CDRT15, RP11-727A23.1, LINC00674,
RP11-343C2.9, SLC71A3P, FBXW10B, GARIN4, KCNK4, AC213203.1, NRN1L, TMC3, AC093724.2, ZNF19, DPY19L2P2, ITPRID1, XX-FW81066F1.2, ACSL6, SRD5A3, HCAR3, PTCHD3P1, CCL27, RP1-37E16.12, ALOX15, FAM86FP, TDH, ZNF969P, VPS11, RP11-574K11.31,
TMEM191B, AP002884.2, PSG8, LASP1NB, KRTAP5-2, MIPEPP3, RP11-697N18.3, OAZ3, AC129778.2, AMY1B, SMURF2P1, REP15, RPS10P28, RRP12, RP11-214K3.25, RP11-508N22.9, RP4-614O4.11, RP11-134G8.6, RP3-465N24.5, SVIL2P, MICE, RP11-6B6.3, RP11-403I13.9, ZNF765, SYT16
